# negative regulation of t-circle formation (GO:1904430)

Organism: Homo sapiens
Source: miEAA, GO Annotations indirect mature

microRNAs (107):
hsa-miR-654-5p, hsa-miR-4768-3p, hsa-miR-5088-3p, hsa-miR-4726-3p, hsa-miR-665, hsa-miR-4793-3p, hsa-miR-764, hsa-miR-1248, hsa-miR-29b-1-5p, hsa-miR-218-2-3p, hsa-miR-767-5p, hsa-miR-4252, hsa-miR-7977, hsa-miR-203b-3p, hsa-miR-4635, hsa-miR-6764-5p, hsa-miR-1228-5p, hsa-miR-4478, hsa-miR-6134, hsa-miR-3934-5p, hsa-miR-6893-5p, hsa-miR-541-3p, hsa-miR-6849-3p, hsa-miR-542-3p, hsa-miR-1324,
hsa-miR-4430, hsa-miR-7-5p, hsa-miR-3120-5p, hsa-miR-5197-5p, hsa-miR-6512-3p, hsa-miR-526b-5p, hsa-miR-454-3p, hsa-miR-3929, hsa-miR-6808-5p, hsa-miR-6821-3p, hsa-miR-4683, hsa-miR-504-3p, hsa-miR-124-3p, hsa-miR-129-5p, hsa-miR-4528, hsa-miR-7160-5p, hsa-miR-106a-3p, hsa-miR-6888-3p, hsa-miR-6884-5p, hsa-miR-1915-3p, hsa-miR-615-3p, hsa-miR-15b-5p, hsa-miR-125a-3p, hsa-miR-6776-5p, hsa-miR-130a-3p,
hsa-miR-1247-3p, hsa-miR-218-5p, hsa-miR-4649-3p, hsa-miR-766-3p, hsa-miR-6720-5p, hsa-miR-6742-3p, hsa-miR-130b-3p, hsa-miR-7158-3p, hsa-miR-572, hsa-miR-584-5p, hsa-miR-139-3p, hsa-miR-940, hsa-miR-758-5p, hsa-miR-3940-3p, hsa-miR-593-5p, hsa-miR-1225-3p, hsa-miR-6746-5p, hsa-miR-508-5p, hsa-miR-301b-3p, hsa-miR-6840-3p, hsa-miR-1233-3p, hsa-miR-3652, hsa-miR-31-5p, hsa-miR-3135b, hsa-miR-301a-3p,
hsa-miR-6790-3p, hsa-miR-92a-3p, hsa-miR-4522, hsa-miR-1827, hsa-miR-4295, hsa-miR-122-5p, hsa-miR-100-5p, hsa-miR-7854-3p, hsa-miR-484, hsa-miR-2115-3p, hsa-miR-623, hsa-miR-92a-2-5p, hsa-miR-26b-5p, hsa-miR-4433a-3p, hsa-miR-7162-3p, hsa-miR-331-3p, hsa-miR-661, hsa-miR-3666, hsa-miR-5692a, hsa-miR-485-5p, hsa-miR-7703, hsa-miR-361-5p, hsa-miR-183-5p, hsa-miR-4680-5p, hsa-miR-3927-5p,
hsa-miR-96-5p, hsa-miR-6510-3p, hsa-miR-378a-5p, hsa-miR-3664-5p, hsa-miR-6888-5p, hsa-miR-4722-5p, hsa-miR-23a-3p
